Gene list: Renal Sclerosis With Hypertension
Species: Homo sapiens
Database: Harmonizome dataset DisGeNET Gene-Disease Associations
Link: https://www.disgenet.org/browser/0/1/0/C0264657
Set type: disease
Association: gene-disease associations curated from genetic association studies
Measurement: genetic association by data aggregation from genome-wide association and other genetic association studies

Genes (26):
- EDNRA (endothelin receptor type A)
- CXCR6 (C-X-C motif chemokine receptor 6)
- ADRA2B (adrenoceptor alpha 2B)
- ACE2 (angiotensin converting enzyme 2)
- BRS3 (bombesin receptor subtype 3)
- CYP4A11 (cytochrome P450 family 4 subfamily A member 11)
- LPAR2 (lysophosphatidic acid receptor 2)
- MTHFR (methylenetetrahydrofolate reductase)
- AGT (angiotensinogen)
- GRK4 (G protein-coupled receptor kinase 4)
- SSTR4 (somatostatin receptor 4)
- ACE (angiotensin I converting enzyme)
- ADRA1A (adrenoceptor alpha 1A)
- ADRB1 (adrenoceptor beta 1)
- IL11 (interleukin 11)
- SORD (sorbitol dehydrogenase)
- ACKR3 (atypical chemokine receptor 3)
- BMP7 (bone morphogenetic protein 7)
- ACTN4 (actinin alpha 4)
- ALB (albumin)
- MYH9 (myosin heavy chain 9)
- GPR42 (G protein-coupled receptor 42)
- MPO (myeloperoxidase)
- APOL1 (apolipoprotein L1)
- RNLS (renalase, FAD dependent amine oxidase)
- CDKN2A (cyclin dependent kinase inhibitor 2A)
